# hsa-miR-210

Organism: Homo sapiens
Source: Harmonizome dataset TargetScan Predicted Nonconserved microRNA Targets
Set type: microRNA
Association: target gene-microRNA associations predicted using nonconserved miRNA seed sequences
Measurement: association by computational motif search

Genes (83):
- AIFM3 (AIF family member 3)
- PPM1K (protein phosphatase, Mg2+/Mn2+ dependent 1K)
- RUNX3 (RUNX family transcription factor 3)
- SDF2 (stromal cell derived factor 2)
- VAMP7 (vesicle associated membrane protein 7)
- TM4SF18 (transmembrane 4 L six family member 18)
- ZNF626 (zinc finger protein 626)
- DSG1 (desmoglein 1)
- TP73 (tumor protein p73)
- GDE1 (glycerophosphodiester phosphodiesterase 1)
- MLC1 (modulator of VRAC current 1)
- HMGCS1 (3-hydroxy-3-methylglutaryl-CoA synthase 1)
- SLC25A26 (solute carrier family 25 member 26)
- KPNA1 (karyopherin subunit alpha 1)
- MYORG (myogenesis regulating glycosidase)
- RAB27B (RAB27B, member RAS oncogene family)
- IPO5 (importin 5)
- DCAF5 (DDB1 and CUL4 associated factor 5)
- GIT2 (GIT ArfGAP 2)
- CORO2B (coronin 2B)
- DLX1 (distal-less homeobox 1)
- CIAPIN1 (cytokine induced apoptosis inhibitor 1)
- RRP1B (ribosomal RNA processing 1B)
- TP53TG3 (TP53 target 3)
- TP53TG3C (TP53 target 3C)
- GGNBP2 (gametogenetin binding protein 2)
- SHISAL2B (shisa like 2B)
- SLC16A14 (solute carrier family 16 member 14)
- STMN1 (stathmin 1)
- TP53TG3B (TP53 target 3B)
- SH3BGRL (SH3 domain binding glutamate rich protein like)
- PXDC1 (PX domain containing 1)
- PDAP1 (PDGFA associated protein 1)
- TYW5 (tRNA-yW synthesizing protein 5)
- GPR17 (G protein-coupled receptor 17)
- USH2A (usherin)
- STK24 (serine/threonine kinase 24)
- PGAM5 (PGAM family member 5, mitochondrial serine/threonine protein phosphatase)
- ZNF526 (zinc finger protein 526)
- AKAP7 (A-kinase anchoring protein 7)
- PECAM1 (platelet and endothelial cell adhesion molecule 1)
- WLS (Wnt ligand secretion mediator)
- MED20 (mediator complex subunit 20)
- MIR1915HG (MIR1915 host gene)
- ZNF678 (zinc finger protein 678)
- NOL12 (nucleolar protein 12)
- ADCY7 (adenylate cyclase 7)
- KIAA1143 (KIAA1143)
- SIPA1L3 (signal induced proliferation associated 1 like 3)
- FAM218A (family with sequence similarity 218 member A)
- E2F3 (E2F transcription factor 3)
- TTC13 (tetratricopeptide repeat domain 13)
- SLC6A1 (solute carrier family 6 member 1)
- MARVELD3 (MARVEL domain containing 3)
- PANX3 (pannexin 3)
- CHRM3 (cholinergic receptor muscarinic 3)
- PROK1 (prokineticin 1)
- LURAP1L (leucine rich adaptor protein 1 like)
- TNPO3 (transportin 3)
- SLC35D4 (solute carrier family 35 member D4)
- SLC24A2 (solute carrier family 24 member 2)
- PCYT1B (phosphate cytidylyltransferase 1B, choline)
- SLC71A2 (solute carrier family 71 member 2)
- CACNA2D2 (calcium voltage-gated channel auxiliary subunit alpha2delta 2)
- SLC4A11 (solute carrier family 4 member 11)
- METTL13 (methyltransferase 13, eEF1A N-terminus and K55)
- CAPN9 (calpain 9)
- SLC35G1 (solute carrier family 35 member G1)
- PSAP (prosaposin)
- RCAN2 (regulator of calcineurin 2)
- DHX58 (DExH-box helicase 58)
- ADAMTS5 (ADAM metallopeptidase with thrombospondin type 1 motif 5)
- CNTNAP5 (contactin associated protein family member 5)
- SRP19 (signal recognition particle 19)
- GCNT1 (glucosaminyl (N-acetyl) transferase 1)
- POU2AF1 (POU class 2 homeobox associating factor 1)
- MTMR9 (myotubularin related protein 9)
- SMARCA4 (SWI/SNF related BAF chromatin remodeling complex subunit ATPase 4)
- CNKSR2 (connector enhancer of kinase suppressor of Ras 2)
- COG6 (component of oligomeric golgi complex 6)
- INSYN2A (inhibitory synaptic factor 2A)
- ZXDB (zinc finger X-linked duplicated B)
- SLC8A3 (solute carrier family 8 member A3)

Link: http://www.targetscan.org/cgi-bin/targetscan/vert_70/targetscan.cgi?mirg=hsa-miR-210
